Organism: Homo sapiens
Source: CellMarker 2.0
Tissue: Breast
Condition: Breast Cancer

Marker genes (1):
- KRT5 (keratin 5): reported as CK5; experiment (PMID 31988452)

Cell type: Mammary stem cell, Breast, Breast Cancer
Cell Ontology: CL:0002451
Papers: Cytokeratin 5 alters β-catenin dynamics in breast cancer cells. Oncogene 2020 (PMID 31988452)
